Organism: Homo sapiens
Source: Probes & Drugs

Targets (12):
- HPGD (15-hydroxyprostaglandin dehydrogenase): biochemical pActivity 4.85
- KMT2A (lysine methyltransferase 2A): biochemical pActivity 4.65
- MAPT (microtubule associated protein tau): biochemical pActivity 4.8
- LMNA (lamin A/C): biochemical pActivity 4.7
- TSHR (thyroid stimulating hormone receptor): biochemical pActivity 4.5
- RORC (RAR related orphan receptor C): biochemical pActivity 4.7
- LEF: biochemical pActivity 4.7
- ALDH1A1 (aldehyde dehydrogenase 1 family member A1): biochemical pActivity 4.75
- FTL (ferritin light chain): biochemical pActivity 4.5
- MEN1 (menin 1): biochemical pActivity 4.65
- HSD17B10 (hydroxysteroid 17-beta dehydrogenase 10): biochemical pActivity 4.45
- HISG: biochemical pActivity 4.3

Compound: PENTACHLOROPHENOL
